# heme biosynthetic process (GO:0006783)

Organism: Rattus norvegicus
Source: miEAA, GO Annotations indirect mature

microRNAs (1):
- rno-miR-210-3p
